microRNA set: GO0071407 cellular response to organic cyclic compound
Species: Mus musculus
Database: miEAA, miRWalk GO mature

microRNAs (25):
- mmu-miR-340-5p
- mmu-miR-24-3p
- mmu-miR-27b-3p
- mmu-miR-9-5p
- mmu-miR-541-5p
- mmu-miR-503-5p
- mmu-miR-122-5p
- mmu-miR-199a-3p
- mmu-miR-223-3p
- mmu-miR-23b-3p
- mmu-miR-27a-3p
- mmu-miR-136-5p
- mmu-miR-324-3p
- mmu-miR-135a-5p
- mmu-miR-181a-5p
- mmu-miR-200a-3p
- mmu-miR-124-3p
- mmu-miR-298-5p
- mmu-miR-125b-5p
- mmu-mir-483
- mmu-miR-34c-5p
- mmu-miR-15a-5p
- mmu-miR-34b-5p
- mmu-miR-351-5p
- mmu-miR-149-5p
